Organism: Caenorhabditis elegans
Source: WormBase anatomy annotations (part 2 of 2)
Further genes annotated only to more specific terms: 392

Genes expressed here: enriched, WBPaper00025141; WBPaper00030839, continued:
pdr-1, pxn-1, T08A9.13, rsp-5, bus-8B, dnbp-1, sumv-2, ZK616.2, Y74C10AL.2, Y57G7A.5, his-72, cku-80, atl-1, Y57E12AL.6, dnj-23, lec-1, hen-1, sid-5, nduc-2, Y37E11B.1, stau-1, hst-1, usp28, mdf-1, ser-4,
C25A11.10, C29F4.3, rrf-1, sqt-2, C15B12.1, F15D4.5, Y34B4A.7, his-74, T11G6.5, pbs-6, ced-7, F32D8.12, Y48G8AL.7, F32D8.11, Y32H12A.8, Y53F4B.36, F19B10.1, lact-9, Y41E3.1, tag-342, C53B7.2, C32F10.8, srh-70, Y54F10BM.9, madf-1,
F22D6.9, gst-31, C49C8.8, F43E2.6, C14A11.9, clec-12, otpl-4, glh-4, T19D12.6, trpp-9, clec-57, elo-5, D2096.5, R08H2.8, sedl-1, F46H5.3, nsph-4.2, K08F9.4, cec-7, mtcu-1, tba-2, gpa-9, Y34D9A.8, srp-8, ned-8,
dcar-1, W03F8.2, F19D8.2, lgg-3, aipr-1, mdt-28, R12C12.7, pde-4, rars-2, rho-1, F48E3.2, cls-3, wdfy-3, C28C12.12, unc-112, flp-2, nape-1, F59F4.3, rab-6.1, rev-3, H06H21.37, W04B5.2, lin-10, gid-8, ubl-5,
lin-13, C15H9.5, irld-65, hrg-11.4, C03F11.4, tcc-1, aex-3, eif-3.D, lsm-7, hcf-1, T26C11.4, zmp-1, clr-1, abl-1, sec-61.B, T21B10.3, lev-10, T16A9.5, Y34B4A.4, dct-10, cdc-48.2, pqn-15, F41B4.3, C55C3.3, F49E2.5,
ZK154.6, prx-5, Y57G11C.1147, T28D9.1, C07H6.2, zer-1, bath-36, his-71, clec-103, C15C8.7, lig-4, tin-9.1, aps-1, C50F4.4, R02D5.4, R09F10.3, bath-30, T14B1.1, T05E12.6, nex-1, gras-1, wnk-1, lin-61, ivd-1, cdk-11.2,
ntl-4, R12C12.5, pph-6, C25D7.10, ric-4, lin-25, cyp-33C7, hda-3, ftn-2, snf-5, W09C3.1, aldo-1, F15D4.6, W09B6.4, unc-68, egc-1, ubc-14, athp-2, nhr-182, nepr-1, T28F3.8, F49H12.2, baz-2, piki-1, lelo-1,
lido-11, K05C4.9, ubc-19, C17F4.2, F28C6.10, fbxa-90, cdk-5, F31E3.2, lido-12, scbp-2, Y53G8AL.1, Y7A5A.24, Y6E2A.4, R11H6.5, ced-12, T16G12.1, gpx-4, rpt-1, sulp-6, fbxa-193, rexd-1, K07A1.3, hpo-39, hip-1, hint-3,
fog-2, Y105C5B.19, T16G12.12, dnj-1, rlbp-1, best-18, letm-1, lipl-5, nhr-3, tps-1, ces-1, mcp-1, unc-22, fis-2, F49H12.3, egl-10, F44E2.6, C25D7.12, hzl-1, hda-5, Y43F8A.2, srt-63, bath-21, W02G9.4, pas-2,
dnj-3, ttr-57, dbd-9, trpp-3, mig-23, Y82E9BR.18, K02E2.8, nep-18

Genes expressed here: enriched, WBPaper00025141; WBPaper00030839; WBPaper00037950 (204):
acy-1, anat-1, anoh-2, aps-2, arrd-18, atat-2, B0261.7, B0524.5, ben-1, blos-8, C03B1.3, C03H5.6, C04B4.2, C05C12.6, C05E11.3, C09F5.3, C11H1.7, C16C8.5, C16E9.2, C17E7.9, C17H11.1, C17H12.10, C27C7.1, C27F2.7, C33C12.4,
C38D9.2, C39F7.1, C50D2.6, C53A5.13, C53A5.9, calf-1, casy-1, cest-15, chdp-1, cka-2, clec-150, clip-1, cnb-1, cnnm-3, cpar-1, cwn-1, cyp-33C4, ddn-1, dhs-17, dmd-4, dmsr-7, dpy-20, droe-8, E01G6.2, egg-4,
elt-1, eol-1, exc-6, F09G8.5, F10E7.9, F13A2.2, F13C5.1, F15G9.1, F19C6.2, F21A9.2, F23C8.8, F28E10.1, F29A7.4, F32B5.7, F32D8.15, F35A5.8, F36H9.7, F37D6.3, F46C5.2, F47B8.3, F49H12.4, F53B1.3, F54F12.2, F54F7.6, F56F10.2,
F57B7.2, F58A3.4, F58H7.5, F59B8.1, fbxa-108, fbxa-115, fbxa-152, fbxa-167, fbxa-171, fbxa-192, fbxa-206, fbxa-94, fbxb-14, feh-1, flp-13, frm-3, frpr-14, gar-3, gba-1, gcy-19, glb-18, gln-6, glr-5, gly-2, gtnt-48,
H11L12.1, H14A12.5, H23L24.1, ife-5, ins-1, jip-1, jkk-1, K05C4.8, K08C9.1, K08E7.6, K08F11.1, lin-24, mbl-1, mcu-1, msh-5, mtpn-1, mtq-2, ncx-4, ndrr-2, ndx-1, neg-1, nlp-68, nlp-99, nmtn-1, npr-16,
npr-2, npr-20, npr-29, npr-39, nssp-22, nssp-84, pals-33, pals-38, pcdr-1, pdl-1, pid-4, ptp-3, R01E6.7, R08D7.5, R09H3.3, rab-3, rab-37, rcs-1, rgef-1, rgs-1, ric-19, ric-3, rig-3, rskn-1, rund-1,
sbt-1, simr-1, sng-1, snn-1, sqt-1, srh-177, ssu-2, stg-2, syd-1, T02E9.5, T10B5.4, T14B4.8, T19C4.5, T27E4.1, tbc-16, tbc-18, tbc-8, ttbk-7, twf-2, ugt-50, unc-1, unc-10, unc-18, unc-31, unc-38,
unc-57, unc-69, unc-76, unc-79, W02B12.13, W03G11.4, W04G5.7, W06B4.1, W08F4.12, W09C3.3, Y102A5C.2, Y105C5B.20, Y106G6G.2, Y110A2AR.1, Y116F11A.6, Y119D3B.21, Y37H2A.10, Y46G5A.14, Y46G5A.34, Y47D3A.5, Y47G7B.2, Y51A2D.18, Y54F10BM.3, Y59A8B.12, Y67A10A.7,
Y71A12C.2, Y9C12A.1, ZK287.1, ZK792.7

Genes expressed here: enriched, WBPaper00030839 (140):
abu-1, abu-14, acdh-6, adt-3, appg-2, bam-2, bli-5, C02E7.6, C02E7.7, C06E7.4, C26F1.1, C33A12.4, cal-2, cal-4, ccep-135, ceh-44, chtb-3, clec-209, clp-4, col-104, col-109, col-111, col-113, col-115, col-118,
col-14, col-156, col-161, col-180, col-34, col-41, col-48, col-58, col-65, col-73, col-77, col-97, cpg-19, cut-2, D2024.5, D2096.6, dbd-13, dbd-20, dbd-3, dma-1, dpy-13, dpy-4, F09G8.7, F10D11.6, F13E9.11,
F20B10.3, F21F3.6, F33A8.7, F33G12.6, F36D4.5, F41F3.3, F59C12.4, gmap-3, goa-1, gpb-1, grd-14, grd-5, grd-6, grl-16, haf-6, hil-7, idpb-4, idpc-1, idpc-2, idpp-12, idpp-7, idpp-8, idpp-9, irg-5, K01A2.12,
K01A2.9, K08D10.10, K09D9.1, lgc-21, lgx-1, lido-8, M01B12.4, M03F8.6, M195.2, mbk-2, memo-1, mps-2, mup-4, nas-1, nas-30, nas-38, nas-8, nlp-80, nrx-1, nssp-58, nssp-63, phaf-1, phat-2, plpp-1.1, pqn-13,
pqn-54, pqn-63, prk-2, ptp-1, R03C1.1, R03G5.6, R07C12.1, R12E2.15, R12E2.7, rab-11.1, ram-2, slo-2, snb-1, T04A8.18, T04D3.5, T13C2.2, T17H7.7, T25E4.1, T25F10.3, tbb-6, tts-2, unc-14, unc-37, vps-72, W08E12.2,
W08E12.4, W08E12.5, W08E12.6, xbp-1, Y41E3.21, Y47D7A.13, Y52B11B.1, Y53F4B.45, Y71G12B.23, ZC581.9, ZK1037.6, ZK131.11, ZK180.5, ZK180.6, ZK662.2

Genes expressed here: enriched, WBPaper00030839; WBPaper00037950; WBPaper00065841 (29):
- F22B5.4 (Mitochondrial cytochrome c oxidase subunit VIa)
- glr-4 (GLutamate Receptor family (AMPA))
- ztf-26 (C2H2-type domain-containing protein)
- nep-21 (Neprilysin-2;Neprilysin-21)
- cle-1 (Collagen alpha-1(XVIII) chain;Endostatin domain-containing protein;Fibronectin type-III domain-containing protein)
- F52A8.3 (uncharacterized protein)
- hex-1 (Beta-hexosaminidase A)
- B0207.10 (uncharacterized protein)
- D2007.2 (MSP domain-containing protein;Major sperm protein)
- dmsr-5 (G-protein coupled receptors family 1 profile domain-containing protein)
- acr-24 (AcetylCholine Receptor)
- Y46D2A.1 (CUB_2 domain-containing protein)
- F02A9.1 (uncharacterized protein)
- T25B9.3 (Cystatin domain-containing protein)
- twk-35 (Potassium channel domain-containing protein)
- T23G4.2 (Lon proteolytic domain-containing protein)
- K03A1.4 (EF-hand domain-containing protein)
- acr-19 (AcetylCholine Receptor)
- pqn-52 (DUF1080 domain-containing protein)
- gnrr-2 (G-protein coupled receptors family 1 profile domain-containing protein)
- F45E1.1 (KfrA_N domain-containing protein)
- dop-5 (G-protein coupled receptors family 1 profile domain-containing protein)
- cpd-2 (Peptidase M14 domain-containing protein)
- C44H4.6 (Protein kinase domain-containing protein)
- del-1 (Amiloride-sensitive sodium channel subunit alpha;Degenerin del-1)
- mig-1 (Frizzled-4)
- clc-3 (CLaudin-like in Caenorhabditis)
- mctp-1 (C2 domain-containing protein)
- nlp-11 (Neuropeptide-like peptide 11)

Genes expressed here: enriched, WBPaper00030839; WBPaper00037950 (70):
egl-3, F53C3.3, Y44A6D.6, Y42A5A.1, frpr-11, M176.5, frpr-16, sad-1, ser-7, fbxl-5, kcnl-2, F43C9.2, F16C3.1, T23C6.4, ZC443.3, C02B8.3, nssp-36, sto-4, ida-1, Y48C3A.5, lgc-30, zig-5, cmk-1, W02C12.2, pdf-1,
srv-2, F47F2.1, nssp-83, magu-3, K05F1.1, gcy-11, capa-1, scrm-3, ceh-6, acy-2, pll-1, lact-1, kpc-1, atln-2, klu-1, mihp-2, cav-1, C54E10.6, col-17, cpx-1, C04A11.1, R13H4.5, nlp-14, nssp-60, nlp-53,
glb-15, F47G4.4, sol-1, C17E4.10, Y43F8B.20, srv-7, max-1, F26F12.3, nssp-82, egl-36, aff-1, cah-6, exc-7, T14G11.1, nhr-199, kin-1, arrd-22, B0361.4, dmsr-1, lgc-39

Genes expressed here: enriched, WBPaper00037950 (480):
aat-1, acc-1, ace-2, ace-3, acr-21, adh-1, aex-6, apr-1, aps-3, apt-9, arl-8, arrd-17, arrd-20, arrd-6, asfl-1, asp-17, B0024.3, B0294.3, B0454.5, B0507.8, bath-9, bug-1, C03A3.1, C04E6.7, C04G6.6,
C05D12.3, C05E11.6, C08F1.6, C08G5.7, C08G9.1, C09E7.10, C09G1.4, C10A4.2, C10A4.3, C13A2.11, C14A11.2, C14A6.5, C14A6.7, C15C7.4, C17E7.12, C24D10.2, C24H12.6, C29G2.2, C29H12.6, C30F12.3, C30F12.4, C31H5.4, C32B5.7, C35C5.10, C39D10.11,
C40A11.2, C40H5.2, C44B12.3, C44B12.6, C44B12.9, C45G7.4, C48B4.3, C50D2.2, C53A5.11, C53C7.5, C53D5.1, C54G6.3, C55C3.6, cab-1, cah-1, cal-6, calm-1, calu-2, ccb-1, cccp-1, cdka-1, CE7X_3.2, ceh-39, ceh-40, ceh-48,
ceh-53, ceh-86, cey-2, cfi-1, ckk-1, clec-174, clec-208, clec-232, clec-46, clec-49, cnc-5, cnp-2, cpin-1, cutl-15, cutl-17, cylc-1, cyp-34A6, cysl-1, D1081.4, dct-1, ddr-1, deg-1, dgk-1, DH11.5, dmsr-3,
dmsr-4, dnj-24, dod-20, dod-22, dod-24, dpff-1, dpy-23, drn-1, dsl-2, dyb-1, E02H9.3, egl-21, ehs-1, elks-1, ensh-1, F02C9.1, F07G6.2, F07H5.7, F08A8.8, F10E9.10, F11C1.7, F11D5.6, F13A2.9, F14F3.5, F14F8.8,
F15H10.6, F18E9.1, F20C5.6, F21D9.8, F22E5.2, F22F1.3, F23D12.8, F25E5.16, F26C11.3, F26D11.13, F26F4.9, F28D1.6, F28F8.7, F30A10.3, F31B9.3, F32B5.2, F32D1.7, F35D2.3, F35E8.13, F35F10.13, F35H12.1, F36D1.5, F36D4.4, F38B6.6, F38C2.7,
F39E9.6, F40A3.7, F41E6.1, F43E2.1, F43E2.11, F45E1.2, F46C5.1, F46C5.4, F46H5.5, F47B7.5, F48E8.8, F53C3.4, F53C3.5, F53C3.6, F53G12.8, F53G12.9, F54C8.6, F54C9.7, F54E4.3, F55C9.3, F55H2.5, F56C4.1, F57A8.1, F57C9.6, F59A1.6,
F59B2.11, F59F5.5, fbxa-114, fbxa-129, fbxa-135, fbxa-174, fbxa-210, fbxa-222, fbxa-46, fbxa-67, fbxa-95, fbxa-97, fbxb-41, fbxb-43, fbxb-56, fipr-17, fkh-2, flp-14, fmil-1, frm-8, frpr-10, frpr-13, glb-2, glb-9, glo-2,
gpa-2, gpa-7, gpla-1, grsp-3, gsp-2, gtr-1, gyg-2, H04M03.12, H10D18.5, H10E21.5, H14E04.3, ham-1, hot-7, hst-3.2, idpb-3, ife-4, ilcr-1, ins-10, ins-15, ins-28, irk-3, istr-1, K01A12.3, K01F9.2, K03A11.5,
K05F1.6, K05F1.8, K07H8.12, K09C6.2, K09E9.4, K09F5.4, K10C8.4, K10G9.2, K11C4.2, K12H6.10, kcnl-3, kin-36, lec-12, lgc-33, lgc-9, lhpp-1, lim-9, lin-11, M01G12.7, M03C11.1, M04B2.7, M04C7.4, M04F3.5, magi-1, maph-1.3,
marc-4, mec-7, meg-2, men-1, mfb-1, mfsd-6, mig-39, mihp-1, mkk-4, mpk-1, mtm-6, ncs-1, ncs-5, ncs-6, nlf-1, nlp-1, nnt-1, npr-14, npr-19, npr-25, npr-3, npr-30, npr-35, npr-42, npr-43,
npr-8, nrsn-1, nsf-1, nspd-9, nspf-3, nssp-15, nssp-16, nssp-41, nssp-49, nssp-52, nssp-53, nssp-62, nssp-70, nssp-74, nssp-79, nyn-1, octr-1, olrn-1, pacs-1, paf-2, pag-3, pals-39, pde-3, peli-1, pghm-1,
phm-2, pph-2, ppk-2, ppm-1.H, pqn-65, prx-6, ptb-1, ptr-5, R04D3.3, R06A10.5, R07G3.8, R10E12.2, R11H6.4, R12B2.6, R12B2.7, R12B2.8, R13D11.4, R13H7.2, rabr-2, rap-2, rfc-1, rgs-4, rilp-1, rsbp-1, scrm-2,
sdz-32, sesn-1, set-9, slc-17.1, sms-1, snap-1, snt-3, snt-4, snx-14, soem-1, spe-38, sphr-1, spp-17, spp-23, spp-4, sprr-1, spsb-1, sqr-1, sqv-2, sra-32, srb-16, srbc-18, srbc-25, srbc-40, sre-14,
srh-69, srlf-10, srsx-17, srsx-31, srsy-2, srx-115, srx-14, str-96, sue-1, T01C1.4, T03F6.9, T04A8.13, T04C9.1, T04C9.2, T05A8.1, T05F1.8, T07D10.1, T07F12.4, T07F8.1, T07F8.4, T07H3.7, T10G3.8, T12A7.2, T13F2.9, T15H9.5,
T19C9.8, T19D7.5, T21E3.2, T22F7.1, T24H10.4, T25D3.4, T26E3.10, T26H5.9, T28A11.6, T28B8.1, taf-7.2, tba-9, thn-6, tiam-1, tli-1, tmem-132, tmie-1, tsp-20, tsp-4, ttx-3, twk-23, tyra-3, ubc-17, ubc-21, ubc-25,
ubh-1, ugt-64, unc-104, unc-119, unc-13, unc-24, unc-33, unc-64, usp-4, viro-2, W01H2.2, W04E12.4, W05E10.5, W05H12.1, W05H12.2, W05H7.1, W06D11.3, W06F12.2, W08E3.4, W10G6.1, Y102A5C.27, Y105E8A.1, Y106G6G.4, Y119C1B.1, Y17D7C.1,
Y23H5B.2, Y32B12B.1, Y35H6.3, Y38H8A.4, Y40H7A.9, Y41D4B.1, Y43F4A.3, Y43F4A.4, Y43F8C.3, Y45F10C.6, Y47G6A.31, Y49A3A.4, Y51H4A.13, Y51H7C.13, Y52B11A.4, Y54G2A.19, Y54G2A.44, Y54G2A.48, Y55F3BR.6, Y59A8B.8, Y5H2A.4, Y64G10A.10, Y67D8B.5, Y69E1A.1, Y6G8.6,
Y70C5A.2, Y71A12B.11, Y71G12B.3, Y71G12B.30, Y73F8A.5, Y75B8A.37, Y76B12C.4, Y76B12C.9, Y82E9BR.9, Y97E10AR.1, ZC15.10, ZC266.1, ZC334.12, ZC404.1, ZC449.4, ZC487.1, ZC513.2, ZC581.7, zig-1, ZK262.4, ZK262.8, ZK353.10, ZK354.3, ZK686.6, ZK721.3,
ZK742.6, ZK813.4, ZK849.6, ZK945.7, zoo-1

Genes expressed here: enriched, WBPaper00037950; WBPaper00065841 (83):
acr-9, acs-2, agr-1, AH9.6, asic-1, bnc-1, C02B10.3, C25A6.1, C45G9.8, C46F2.1, C54G7.1, ccb-2, ceh-13, cest-19, cut-3, egl-5, exp-1, F02A9.7, F11C1.4, F21D5.9, F23C8.13, F29B9.12, F38G1.3, F46C8.3, F49F1.14,
F53F8.6, F55C5.6, F59A6.2, flp-27, frpr-19, frpr-4, frpr-5, glb-21, gnrr-1, gnrr-4, H14E04.2, K03H6.5, K05F6.4, K09F6.10, K10C9.1, kcnl-1, kvs-1, lgc-36, lgc-57, marc-5, nep-26, npr-37, npr-5, npr-7, nssp-20,
oig-5, poml-2, R07D5.2, R10E11.5, rhgf-1, rrc-1, seb-3, ser-6, sra-36, srb-17, T05C1.2, T05E11.7, T05H10.8, talp-3, tmc-1, twk-17, twk-39, twk-43, twk-48, unc-55, unc-75, Y47A7.2, Y47D7A.2, Y55B1BR.6, Y73E7A.3,
zag-1, zig-10, zig-8, ZK1067.4, ZK622.5, ZK673.11, ZK757.1, ZK849.1

Genes expressed here: enriched, WBPaper00065841 (135):
- mec-9 (Kunitz/Bovine pancreatic trypsin inhibitor domain protein)
- vab-23 (C4H2-type domain-containing protein)
- snf-11 (Transporter)
- R13H4.6 (Lon proteolytic domain-containing protein)
- ndnf-1 (Protein NDNF C-terminal domain-containing protein)
- Y46D2A.6 (ncRNA)
- cyts-1 (Tryptophan synthase beta chain-like PALP domain-containing protein)
- F53A2.1 (DUF19 domain-containing protein)
- H08M01.1 (RING-type domain-containing protein)
- lgc-4 (Ligand-gated ion channel 4)
- vnut-1 (Major facilitator superfamily (MFS) profile domain-containing protein)
- C18G1.1 (Endoplasmic reticulum transmembrane protein)
- F11C1.10 (Photosystem reaction center subunit H)
- K10D6.4 (Maelstrom domain-containing protein)
- K01A11.8 (ncRNA)
- nssp-66 (uncharacterized protein)
- C24A3.10 (ncRNA)
- unc-49 (Gamma-aminobutyric acid receptor subunit beta;Neur_chan_memb domain-containing protein;Neurotransmitter-gated ion-channel ligand-binding domain-containing protein;Neurotransmitter-gated ion-channel transmembrane domain-containing protein;uncharacterized protein)
- cog-1 (Homeobox domain-containing protein)
- B0207.9 (G_PROTEIN_RECEP_F1_2 domain-containing protein)
- H43I07.4 (uncharacterized protein)
- unc-82 (Protein kinase domain-containing protein)
- T08G5.13 (pseudo)
- K09F6.15 (uncharacterized protein)
- B0563.6 (G-protein coupled receptors family 1 profile domain-containing protein;putative G-protein coupled receptor B0563.6)
- K09F6.14 (ncRNA)
- anp-1 (Aminopeptidase)
- C15F1.2 (uncharacterized protein)
- glb-7 (Globin domain-containing protein)
- gst-35 (glutathione transferase)
- T19C3.3 (uncharacterized protein)
- nssp-10 (Neuropeptide-Like Protein;Transposase)
- frpr-17 (G-protein coupled receptors family 1 profile domain-containing protein)
- pry-1 (Axin-like protein pry-1)
- lgc-38 (Gamma-aminobutyric acid receptor subunit beta)
- sprr-2 (Sex peptide receptor-related protein 2)
- sdz-26 (SKN-1 Dependent Zygotic transcript)
- rsa-2 (Regulator of spindle assembly protein 2)
- mab-5 (Homeobox protein mab-5)
- ugt-65 (NADH dehydrogenase subunit 1;UDP-glucuronosyltransferase)
- F52D10.4 (G-protein coupled receptors family 1 profile domain-containing protein)
- clec-142 (C-type lectin domain-containing protein)
- gtnt-51 (Glycosyltransferase family 92 protein)
- flp-18 (SVPGVLRF-amide 3)
- Y18H1A.18 (Ovule protein)
- B0563.18 (Transposase)
- ZK757.2 (uncharacterized protein)
- gpdh-1 (Glycerol-3-phosphate dehydrogenase)
- sod-4 (Extracellular superoxide dismutase;Superoxide dismutase)
- clec-250 (C-type lectin domain-containing protein)
- EGAP4.1 (uncharacterized protein)
- F14B4.1 (EGF-like domain-containing protein)
- T28D6.5 (CUB domain-containing protein)
- lge-1 (Glycosyltransferase-like protein LARGE)
- K09F6.6 (SET domain-containing protein)
- T10C6.7 (F-box domain-containing protein)
- itr-1 (Inositol 1,4,5-trisphosphate receptor itr-1)
- smp-1 (Sema domain-containing protein;Semaphorin-1A)
- plr-1 (putative E3 ubiquitin-protein ligase plr-1)
- ZK54.3 (MFS transporter)
- gem-4 (Nicotinic receptor-associated protein 1)
- acr-17 (AcetylCholine Receptor;Neur_chan_memb domain-containing protein)
- eff-1 (Protein kinase domain-containing protein)
- nlp-69 (Neuropeptide-Like Protein)
- gbb-2 (Gamma-aminobutyric acid type B receptor subunit 2)
- linc-35 (ncRNA)
- gtnt-3 (Glycosyltransferase family 92 protein)
- cutl-23 (VWFA domain-containing protein;von Willebrand factor type A domain protein)
- sra-33 (Serpentine receptor class alpha-33)
- fbxb-67 (F-box domain-containing protein)
- smd-1 (S-adenosylmethionine decarboxylase beta chain)
- C47E12.12 (uncharacterized protein)
- srab-26 (G_PROTEIN_RECEP_F1_2 domain-containing protein)
- fbxb-69 (F-box associated domain-containing protein)
- B0244.4 (G-protein coupled receptors family 1 profile domain-containing protein;G_PROTEIN_RECEP_F1_2 domain-containing protein;Putative G-protein coupled receptor B0244.4)
- Y37F4.1 (BAR domain-containing protein)
- pugs-6 (BPTI/Kunitz inhibitor domain-containing protein)
- VM106R.1 (BTB domain-containing protein)
- K09F6.13 (Nuclear receptor domain-containing protein)
- del-9 (DEgenerin Like)
- nlp-13 (Neuropeptide-Like Protein)
- nssp-51 (Neuropeptide-Like Protein)
- F20A1.2 (G-protein coupled receptors family 1 profile domain-containing protein)
- sprp-4 (C2H2-type domain-containing protein)
- cpg-7 (Chondroitin proteoglycan 7)
- Y22D7AL.16 (C2H2-type domain-containing protein)
- C18B2.2 (sulfotransferase family protein)
- T21C9.11 (DUF4149 domain-containing protein)
- hot-8 (Protein quiver)
- lin-39 (Homeobox protein lin-39)
- trhr-1 (Thyrotropin-releasing hormone receptor)
- K09F6.9 (Major sperm protein)
- Y53F4B.51 (uncharacterized protein)
- nlp-58 (Neuropeptide-Like Protein)
- F59A7.14 (ORF3)
- dmsr-8 (G-protein coupled receptors family 1 profile domain-containing protein)
- ckr-2 (G-protein coupled receptors family 1 profile domain-containing protein)
- amt-3 (Putative ammonium transporter 3)
- F22F1.2 (non-specific serine/threonine protein kinase)
- col-68 (Nematode cuticle collagen N-terminal domain-containing protein)
- vab-1 (Ephrin receptor 1)
- dop-3 (Dopamine receptor 3)
- M01E5.1 (pseudo)
- sfrp-1 (NTR domain-containing protein;Secreted frizzled-related protein 1;Secreted frizzled-related protein 5-like)
- unc-62 (Homeobox protein unc-62)
- flp-20 (FMRF-Like Peptide)
- K10H10.6 (Ketoreductase domain-containing protein)
- nlr-1 (Neurexin like receptor 1)
- F08G5.19 (ncRNA)
- cutl-16 (ZP domain-containing protein)
- npr-1 (Neuropeptide receptor npr-1)
- C13A2.12 (Trichohyalin)
- acr-20 (AcetylCholine Receptor)
- mans-2 (Mannosyl-oligosaccharide 1,2-alpha-mannosidase mans-2)
- Y92H12BL.4 (MTTase N-terminal domain-containing protein)
- acs-20 (long-chain-fatty-acid--CoA ligase)
- tlp-1 (Zinc finger protein tlp-1)
- F10C2.3 (Sulfatase domain-containing protein)
- C02F5.10 (uncharacterized protein)
- zyx-1 (Zyxin)
- Y46D2A.3 (TIL domain-containing protein)
- ZC581.3 (CPG4 domain-containing protein)
- gmap-2 (GM2 Activator Protein family member)
- acs-24 (AMP-binding domain-containing protein;AMP-dependent synthetase/ligase domain-containing protein)
- hlh-17 (Helix-loop-helix protein 17)
- mgl-3 (G-protein coupled receptors family 3 profile domain-containing protein)
- let-756 (Protein let-756)
- oac-59 (Acyl_transf_3 domain-containing protein)
- mom-5 (Protein mom-5)
- C26G2.2 (Hyphal_reg_CWP domain-containing protein)
- ceh-12 (Homeobox domain-containing protein;Homeobox protein ceh-12)
- lurp-1 (UPAR/Ly6 domain-containing protein)
- hhat-1 (Protein-cysteine N-palmitoyltransferase HHAT)
- mec-1 (BPTI/Kunitz inhibitor domain-containing protein;CRE-MEC-1 protein;Papilin)
- bus-6 (Phosphatidylinositol-4,5-bisphosphate 4-phosphatase)

Structure: DA neuron
Neuron class of nine ventral cord motor neuron, innervates dorsal muscle.
Identifier: WBbt:0005278
Parent terms: is a motor neuron; is a cholinergic neuron
Child terms with annotated genes: DA9 (900); DA8 (699); DA7 (696); DA6 (695); DA5 (675); DA4 (676); DA3 (744); DA2 (674); DA1 (750)
